GO term: neuropeptide activity
Species: Mus musculus
Database: Gene Ontology annotations
Description: The receptor ligand activity of any polypeptide expressed in, and secreted from a neuron.
Identifier: GO:0160041
Parent terms: is a receptor ligand activity
Child terms with annotated genes: neuropeptide hormone activity (30)
Aspect: molecular function
Evidence codes: IEA electronic annotation; ISO sequence orthology; ISS sequence or structural similarity

Genes annotated directly (7):
- Hcrt (hypocretin): enables, ISO
- Tac1 (tachykinin 1): enables, ISO
- Npff (neuropeptide FF-amide peptide precursor): enables, IEA; ISO
- Nmu (neuromedin U): enables, ISO
- Nps (neuropeptide S): enables, ISS; IEA; ISO
- Npvf (neuropeptide VF precursor): enables, IEA; ISO
- Npy (neuropeptide Y): enables, IEA; ISO

Further genes annotated to more specific terms (26):
a Adcyap1 Agrp Avp Cartpt Cck Cort Ecrg4 Gal Ghrh Grp Nmb Nppa Nppc Nts Oxt Pdyn Ppy Prlh Pyy Qrfp Spx Ucn2 Ucn3 Vgf
Vip
